Relations of Homo sapiens PLCB2 in MSigDB transcription factor motif sets, through Pathway Commons

PLCB2 has its expression controlled by CEBPA; CEBPB; ELF1; ELF2; ETS1; ETS2; FOXF2; FOXO1; FOXO4; GABPA; GABPB2; MAZ; MEIS1; POU3F2; REPIN1; SPI1; STAT1; STAT6; TCF3; ZEB1.